# Encephalopathy-basal ganglia-calcification

Organism: Homo sapiens
Source: Enrichr library Rare Diseases GeneRIF ARCHS4 Predictions
Set type: genes associated with a disease
Resource: https://www.ncbi.nlm.nih.gov/gene/about-generif

Genes (200):
ABCD1, ABHD12, ACP2, ACP5, ACSL1, ADAM9, ADAP2, ALCAM, AMPD3, ANO6, ANXA5, APLP2, ARHGAP31, ARHGEF10L, ARHGEF11, ATP13A3, ATP6AP2, BCL3, C1QA, C1QC, C2, CAPG, CCR5, CCRL2, CD14,
CD163, CD59, CD63, CD68, CDC50A, CDKN1A, CEBPB, CFB, CMKLR1, CREG1, CRIM1, CSF1R, CTSA, CTSB, CTSD, CTSL, CTSZ, CXCL16, CYFIP1, CYP1B1, DHX58, DRAM1, EFR3A, EHD1, EHD4,
ELL2, EMILIN2, ENG, EPB41L3, ERO1B, FAM20C, FCGRT, FKBP9, FLVCR2, FNDC3B, FNIP2, FOLR2, FTL, FUCA1, GAA, GBA1, GCH1, GM2A, GNS, GPR137B, GPR84, GRINA, GRN, H6PD, HDLBP,
HELZ2, HEXB, ICAM1, IER3, IFI30, IFNGR2, IGF2R, IL10, IL13RA1, IL1RN, IL27, IRAK2, ITGB5, ITPRIPL2, KCNK13, KCTD12, KIF13A, LACTB, LAMB2, LAMP1, LGMN, LHFPL2, LILRB4, LILRB5, LRP1,
LRP10, LY96, MAFB, MAN2B1, MAPK13, MAPKAPK2, METRNL, MGAT1, MMP14, MMP19, MMP9, MOB3C, MSC, MVP, MYO1C, MYOF, NAGLU, NDST1, NECTIN2, NEURL3, NIBAN2, NINJ1, NIPAL4, NPC2, NPL,
NUCB1, OGFR, OSCAR, OSGIN1, P2RY6, PAPSS2, PAX1, PDCD1LG2, PFKFB3, PILRA, PLAUR, PLD3, PLEKHO2, PLXND1, PSAP, PVR, PXDC1, RAB7B, RIPK1, RNASE1, RNF19B, RP11-295K3.1, RRBP1, RXRA, S100A11,
SBNO2, SCARB2, SCGN, SDF4, SEC24D, SIGLEC1, SIGLEC9, SLAMF7, SLC12A4, SLC15A3, SLC17A5, SLC2A6, SLC36A1, SLC39A7, SLC43A2, SLC49A3, SLC7A2, SMPD1, SNX9, SOD2, SPHK1, SPSB1, SQOR, SQSTM1, SRC,
SRXN1, STAB1, STEAP3, SUSD6, TBC1D9, TGOLN2, TICAM1, TIMP2, TJP2, TMBIM1, TMEM127, TMEM51, TMEM63B, TNFAIP2, TNIP1, TNS3, TOM1, TRIM25, TRIP10, TSPAN4, UBTD1, VSIG4, WI2-1896O14.1, ZBED10P, ZDHHC5
